Organism: Homo sapiens
Source: Harmonizome dataset CCLE Cell Line Gene Expression Profiles
Set type: cell line
Association: gene-cell line associations by differential expression of gene across cell lines
Measurement: gene expression by microarray

High expression (422):
CHIA, CLIC3, ARHGEF26-AS1, ATF1, KLF8, ALAD, FOLR1, ATP6V1B1, SLC35A3, PPIG, CACNA1S, IL36RN, GDPD3, NIM1K, MYLK3, PLAAT2, CLEC1A, SCYL2, AGER, SLC12A3, PRR14L, CEP63, BCAR4, TAC1, SCD5,
SLC30A2, SMPDL3A, WDSUB1, SLC25A43, ITPKC, CYP1A2, SLC25A36, ALPP, SFTPD, TMEM130, TACR3, CABP5, MUC15, ZNF573, FCHO2, MPHOSPH10, ZG16, PIK3R4, TET2, SGPP1, WFDC12, SLC11A2, CDR2L, HFE, TNNT2,
BPGM, DSTN, MYL11, PLAAT3, MRPL14, RAB15, ETHE1, CGN, PARD3B, UMOD, CILP, AMZ1, AMOTL2, VGLL1, ESYT2, AMOT, ACADL, ME1, EMP2, LARP4, MYO6, PNKD, CCDC158, GRAMD2A, MANBAL,
AGXT, PLAAT5, ERCC8, TAC3, RGS9BP, SLC4A9, LY6E, ZNF155, LRTOMT, TMEM52B, SMIM5, PEX13, EFNA1, ACACA, KANSL2, NAIF1, TGM1, LIPJ, TIMCC, TLE6, SCARA3, ATP6V1C2, TMPRSS13, COX14, ATG5,
RPAP3, DDB1, RBMS1, EQTN, CASQ2, ABHD4, ENPP5, USP43, NUDT19, COMMD2, VPS54, ERICH5, NLRP2, RIT1, GSTP1, TCP10L, ADCY6, SYT15, PRR19, ACTRT3, NCKAP5L, INHA, FFAR1, TMEM135, TTYH1,
ZNF638, COMMD7, TBL1Y, DNAAF11, UCP3, LOC100507311, POLR2J4, ITLN1, F11R, ZNF695, UBA5, ADRB1, CREB3L2, NR2F2, DEDD2, SFTA2, ASTE1, H19, ABCG2, C2orf76, MARCHF10, APOA5, YY1AP1, TAB3, SAA3P,
BCDIN3D, DDX23, CTDSP2, AQP4, PSMD11, SLC44A2, CIB4, BCAT2, NDUFA12, HIBCH, INPPL1, IFNAR1, METTL1, ZSCAN10, NHEG1, TTC13, DMAC2, ZNF235, DGCR2, CDC23, BAAT, ENOPH1, PAWR, NFKBIA, NUP35,
OPN3, HS6ST2, PAK4, SNTN, COMMD1, WNT6, RASGEF1A, OSR2, PPP1R3B, PIP4K2C, ARHGEF26, ADAP2, VPS37C, MYLIP, SOS1, CFAP210, ACSM1, SOST, MBD6, ARRB1, FBN3, LOC100506325, SMUG1, C2CD3, TMOD3,
BTF3P11, HOMER1, RAB25, SMAP1, ZNF641, KCNAB1, CTNNA1, ASH1L, TDRD10, CERS4, CWC22, NPHP3, NLRP12, ZNF180, PP14571, ANO6, TRIM24, S100A12, SGSM1, MAGI3, TRIP4, FOXD2, ZNF331, AFTPH, ZNF468,
LOC100506354, ITGB6, BRMS1L, MFSD6, AKTIP, IL12A, ZNF283, PHACTR2, HSPA1A, NRBP1, RNF13, EFHD1, LOC100506470, CEP43, ALPG, CYTH3, S100P, CYP4B1, ICAM4, PTH1R, DHX29, HECTD1, ASAH1, PLEKHA8P1, OTOR,
PSMB1, CCDC87, FGFR2, PRR15L, CLN3, TFCP2, CNKSR1, VEPH1, GJA5, MMP28, SNUPN, TBCE, TASOR2, SRP54, CSF2RA, KL, ZNF415, PLA2G10, BCKDHA, ASB8, FKBPL, GOLIM4, PPP4R3B, EPB41L5, AKAP9,
NUPR1, PPIL6, SEC24B, LGSN, LOC100506497, SERTAD3, CCDC97, NECTIN4, PYY, QTMAN, UCP1, ODF2L, SLC25A16, ZNF600, MRPL3, DAP3, ZZZ3, CCDC160, PARM1, NCOA3, RNF139, ACBD5, MIPOL1, DAO, TDRD1,
UFD1, UPK2, CNST, BICRA, UBE2H, RTL10, BTBD9, MISO1, VRK2, GLUD2, ZNF280D, GARIN6, UBE2U, GFM1, TMEM216, CPO, SP6, ESYT3, MTMR2, AQP7, NRK, UQCC2, SYT17, NSUN7, HIC2,
ANKHD1, CCL19, DNAJC27-AS1, CCS, UBE2D1, ZFYVE9, CNGB1, LRP2, SMAGP, ZNF341, TMEM31, RBM48, RFPL3S, ENPP4, ZNF112, RSRC1, CLEC7A, PSAPL1, SLC12A9, RHOT1, ZNF224, HEATR5A, MAB21L4, GRIK1-AS2, EXOSC5,
IDNK, ATP2B2, MCEE, PCAT4, GOLM1, LOC100506851, GAGE1, PRDX1, PXMP4, PRDX6, NECTIN2, PRSS35, TCHH, P2RY6, SLC66A1LP, RHOV, TMSB4Y, ZFY-AS1, KCNJ14, SNRPD3, ZNF576, ANKRD19P, CLEC2L, PDSS2, EXOC8,
DIP2B, PCCB, SNX18, ARX, ZNF223, FXYD7, BKGD, ADGRD1, EHBP1, PSMA6, GPLD1, LMBRD1, ZNF92, LILRA1, ADAD1, PLS3, COPB2, BTC, EEF1AKMT3, B3GALT4, SPATA22, ZC3H11D, TUT7, IGDCC3, CASTOR1,
CNGA1, RPGRIP1, WDR20, ZNF83, MOCS2, S100A16, ZNF765, MOB3B, CAPN6, MKRN1, GNE, MARCHF7, ZNF670, VPS50, NABP1, COA6, NEK11, ALDH3B2, PRDM6, NDUFB9, ARL1, ZNF677

Low expression (150):
- IP6K2 (inositol hexakisphosphate kinase 2)
- LTA4H (leukotriene A4 hydrolase)
- RUFY1 (RUN and FYVE domain containing 1)
- DNASE1L1 (deoxyribonuclease 1 like 1)
- CCNH (cyclin H)
- OPA1 (OPA1 mitochondrial dynamin like GTPase)
- DDR2 (discoidin domain receptor tyrosine kinase 2)
- SHQ1 (SHQ1, H/ACA ribonucleoprotein assembly factor)
- EIF2S3 (eukaryotic translation initiation factor 2 subunit gamma)
- LCE1B (late cornified envelope 1B)
- NUDCD2 (NudC domain containing 2)
- NEURL1B (neuralized E3 ubiquitin protein ligase 1B)
- MRNIP (MRN complex interacting protein)
- GTF3C1 (general transcription factor IIIC subunit 1)
- B2M (beta-2-microglobulin)
- SUMO4 (small ubiquitin like modifier 4)
- CANX (calnexin)
- SKP1 (S-phase kinase associated protein 1)
- WDR36 (WD repeat domain 36)
- EEF2 (eukaryotic translation elongation factor 2)
- PIGL (phosphatidylinositol glycan anchor biosynthesis class L)
- FGA (fibrinogen alpha chain)
- ONECUT3 (one cut homeobox 3)
- TRIM41 (tripartite motif containing 41)
- AGPAT5 (1-acylglycerol-3-phosphate O-acyltransferase 5)
- ARID2 (AT-rich interaction domain 2)
- NEUROD6 (neuronal differentiation 6)
- IGHV2-5 (immunoglobulin heavy variable 2-5)
- KLHL15 (kelch like family member 15)
- C5orf24 (chromosome 5 open reading frame 24)
- CBR4 (carbonyl reductase 4)
- STK33 (serine/threonine kinase 33)
- CFAP68 (cilia and flagella associated protein 68)
- LOC100506014
- UBE2B (ubiquitin conjugating enzyme E2 B)
- FUT8 (fucosyltransferase 8)
- DOK3 (docking protein 3)
- UBA3 (ubiquitin like modifier activating enzyme 3)
- CAMLG (calcium modulating ligand)
- HNRNPAB (heterogeneous nuclear ribonucleoprotein A/B)
- CDH11 (cadherin 11)
- POT1 (protection of telomeres 1)
- DDX41 (DEAD-box helicase 41)
- GNAI2 (G protein subunit alpha i2)
- FAHD2A (fumarylacetoacetate hydrolase domain containing 2A)
- CEP44 (centrosomal protein 44)
- MGRN1 (mahogunin ring finger 1)
- NIPA2 (NIPA magnesium transporter 2)
- KCMF1 (potassium channel modulatory factor 1)
- ESM1 (endothelial cell specific molecule 1)
- NLRC3 (NLR family CARD domain containing 3)
- PRMT6 (protein arginine methyltransferase 6)
- ALG1 (ALG1 chitobiosyldiphosphodolichol beta-mannosyltransferase)
- AQP4-AS1 (AQP4 antisense RNA 1)
- RAD17 (RAD17 checkpoint clamp loader component)
- CNTN3 (contactin 3)
- UIMC1 (ubiquitin interaction motif containing 1)
- RYBP (RING1 and YY1 binding protein)
- TAPBPL (TAP binding protein like)
- ATAT1 (alpha tubulin acetyltransferase 1)
- TNPO2 (transportin 2)
- CSTF2T (cleavage stimulation factor subunit 2 tau variant)
- ACTR8 (actin related protein 8)
- ZDHHC4 (zDHHC palmitoyltransferase 4)
- RAB24 (RAB24, member RAS oncogene family)
- DDB2 (damage specific DNA binding protein 2)
- CCDC106 (coiled-coil domain containing 106)
- TTC33 (tetratricopeptide repeat domain 33)
- SH2B3 (SH2B adaptor protein 3)
- NAA50 (N-alpha-acetyltransferase 50, NatE catalytic subunit)
- ZBTB18 (zinc finger and BTB domain containing 18)
- KLHL12 (kelch like family member 12)
- RPS6 (ribosomal protein S6)
- THG1L (tRNA-histidine guanylyltransferase 1 like)
- ATXN2L (ataxin 2 like)
- HK2 (hexokinase 2)
- PHB2 (prohibitin 2)
- DYRK4 (dual specificity tyrosine phosphorylation regulated kinase 4)
- LOC100130100
- RAD50 (RAD50 double strand break repair protein)
- NHEJ1 (non-homologous end joining factor 1)
- SERPIND1 (serpin family D member 1)
- FAF2 (Fas associated factor family member 2)
- CHST9 (carbohydrate sulfotransferase 9)
- TIFAB (TIFA inhibitor)
- PCNP (PEST proteolytic signal containing nuclear protein)
- FBXO38 (F-box protein 38)
- SACS (sacsin molecular chaperone)
- ACKR1 (atypical chemokine receptor 1 (Duffy blood group))
- RNF34 (ring finger protein 34)
- ITPRIP (inositol 1,4,5-trisphosphate receptor interacting protein)
- CTU2 (cytosolic thiouridylase subunit 2)
- DCP1B (decapping mRNA 1B)
- CLIC4 (CLIC family member 4)
- TAS2R8 (taste 2 receptor member 8)
- AFAP1-AS1 (AFAP1 antisense RNA 1)
- EBLN2 (endogenous Bornavirus like nucleoprotein 2)
- C1D (C1D nuclear receptor corepressor)
- ARL6IP4 (ARF like GTPase 6 interacting protein 4)
- AKAP7 (A-kinase anchoring protein 7)
- SMAD5 (SMAD family member 5)
- LUC7L (LUC7 like)
- LSM11 (LSM11, U7 small nuclear RNA associated)
- ERAP1 (endoplasmic reticulum aminopeptidase 1)
- STARD9 (StAR related lipid transfer domain containing 9)
- MED7 (mediator complex subunit 7)
- RIMKLB (ribosomal modification protein rimK like family member B)
- LOC286114
- C11orf58 (chromosome 11 open reading frame 58)
- CRLF1 (cytokine receptor like factor 1)
- MCPH1 (microcephalin 1)
- GPR19 (G protein-coupled receptor 19)
- KCTD16 (potassium channel tetramerization domain containing 16)
- BTG4 (BTG anti-proliferation factor 4)
- ZBED8 (zinc finger BED-type containing 8)
- ABHD10 (abhydrolase domain containing 10, depalmitoylase)
- EIF2D (eukaryotic translation initiation factor 2D)
- HSPA13 (heat shock protein family A (Hsp70) member 13)
- DNPEP (aspartyl aminopeptidase)
- NHERF2 (NHERF family PDZ scaffold protein 2)
- GPR3 (G protein-coupled receptor 3)
- USP14 (ubiquitin specific peptidase 14)
- DISP3 (dispatched RND transporter family member 3)
- LOC100506548
- CHD1 (chromodomain helicase DNA binding protein 1)
- CLDND1 (claudin domain containing 1)
- ZKSCAN2 (zinc finger with KRAB and SCAN domains 2)
- GTF2F1 (general transcription factor IIF subunit 1)
- CORO1C (coronin 1C)
- STK38L (serine/threonine kinase 38 like)
- BNIP1 (BCL2 interacting protein 1)
- GRIPAP1 (GRIP1 associated protein 1)
- GATAD2A (GATA zinc finger domain containing 2A)
- AFG2A (AAA ATPase AFG2A)
- SLC4A7 (solute carrier family 4 member 7)
- UBQLNL (ubiquilin like)
- CCNG1 (cyclin G1)
- TSHB (thyroid stimulating hormone subunit beta)
- ZDHHC15 (zDHHC palmitoyltransferase 15)
- PAGR1 (PAXIP1 associated glutamate rich protein 1)
- ZNF689 (zinc finger protein 689)
- LOC100505920
- LPCAT4 (lysophosphatidylcholine acyltransferase 4)
- MZT1 (mitotic spindle organizing protein 1)
- PLRG1 (pleiotropic regulator 1)
- KRTAP19-3 (keratin associated protein 19-3)
- ATP11C (ATPase phospholipid transporting 11C (ATP11C blood group))
- TAF1L (TATA-box binding protein associated factor 1 like)
- RNF126 (ring finger protein 126)
- KRT23 (keratin 23)

Set: NCIH2342
disease: adenocarcinoma; non-small cell lung cancer (Cell Line Ontology, CLO_0008073)
